Compound: PD232026
Species: Homo sapiens
Database: Probes & Drugs

Targets (8):
- FFP: biochemical pActivity 4.4
- KDM4E (lysine demethylase 4E): biochemical pActivity 4.4
- GAA (alpha glucosidase): biochemical pActivity 6.8
- MAPK1 (mitogen-activated protein kinase 1): biochemical pActivity 5.6
- ALDH1A1 (aldehyde dehydrogenase 1 family member A1): biochemical pActivity 4.5
- FTL (ferritin light chain): biochemical pActivity 4.5
- HSD17B10 (hydroxysteroid 17-beta dehydrogenase 10): biochemical pActivity 4.4
- TGR: biochemical pActivity 4.4
